neonatal myasthenia gravis
Homo sapiens, Harmonizome dataset DISEASES Text-mining Gene-Disease Association Evidence Scores

Set type: disease
Association: gene-disease associations from automated text-mining of biomedical literature
Measurement: association by text-mining

Genes (7):
- MUSK (muscle associated receptor tyrosine kinase)
- CASK (calcium/calmodulin dependent serine protein kinase)
- AQP4 (aquaporin 4)
- MB (myoglobin)
- AFP (alpha fetoprotein)
- ACHE (acetylcholinesterase (Yt blood group))
- SLC5A8 (solute carrier family 5 member 8)
